Organism: Homo sapiens
Source: DSigDB
Evidence: approved drug, PubChem bioassay activity

Targets (11):
- NR1H4 (nuclear receptor subfamily 1 group H member 4): Potency 44.6684 uM
- DRD2 (dopamine receptor D2)
- SLC6A4 (solute carrier family 6 member 4)
- CHRM1 (cholinergic receptor muscarinic 1)
- KCNH2 (potassium voltage-gated channel subfamily H member 2): Potency 11.2202 uM
- PPARG (peroxisome proliferator activated receptor gamma)
- CHRM4 (cholinergic receptor muscarinic 4)
- SLC6A2 (solute carrier family 6 member 2)
- RXRA (retinoid X receptor alpha): Potency 14.1254 uM
- CHRM5 (cholinergic receptor muscarinic 5)
- DRD1 (dopamine receptor D1)

Compound: Imipramine hydrochloride
